Organism: Homo sapiens
Source: DSigDB
Evidence: text mining of abstracts

Genes named with it (64):
- ABCA1 (ATP binding cassette subfamily A member 1): PMID 22908906, 19032432, 23410723, 23021516, 21949793, 24305214
- ACKR5 (atypical chemokine receptor 5): PMID 23245186, 22212354, 21470712, 22360269, 20459780
- ADAM10 (ADAM metallopeptidase domain 10): PMID 22739193, 21288900, 24164679, 22770404, 24121505, 24662289
- ADAM17 (ADAM metallopeptidase domain 17): PMID 24164679, 22770404, 24121505, 21364949, 21364949, 24662289
- ANO1 (anoctamin 1): PMID 23426967, 22946960, 23462688, 24448969, 20675434
- ANO6 (anoctamin 6): PMID 23426967, 23618909, 23618909, 23159814, 23159814
- ATP8A2 (ATPase phospholipid transporting 8A2): PMID 23177663, 20459693, 23832620, 21684309, 20353690, 20544856
- AURKB (aurora kinase B): PMID 22627141, 19920149, 20735375, 24311292, 24371557, 21063107
- CCL5 (C-C motif chemokine ligand 5): PMID 20523061, 21267444, 23985769, 20977917, 20977917
- CD28 (CD28 molecule): PMID 21242520, 21757709, 22513115, 24163161, 23882159, 22569303
- CD4 (CD4 molecule): PMID 24391450, 21906465, 22250985, 20117839, 23416458, 20414189
- CD40 (CD40 molecule): PMID 20215408, 22808111, 21807047, 20925252, 22570253
- CD8A (CD8 subunit alpha): PMID 22321808, 21906465, 20414189, 23643258, 20015110, 21084709
- CYBB (cytochrome b-245 beta chain): PMID 23559014, 24688893, 23483845, 22210378, 20708598
- DDR2 (discoidin domain receptor tyrosine kinase 2): PMID 23177477, 23902972, 20432446, 24332816, 24718602, 24718602
- DECR1 (2,4-dienoyl-CoA reductase 1): PMID 22802447, 22511941, 22528669, 21297032, 23485709, 23707757
- DNMT1 (DNA methyltransferase 1): PMID 23383050, 21789506, 24322293, 20385167, 21994027, 21050466
- EGF (epidermal growth factor): PMID 22531034, 22458270, 24003228, 20215718, 20432446, 23787120
- EPHB2 (EPH receptor B2): PMID 22008288, 21949793, 21297032, 22792469, 20841356, 22740220
- ERC2 (ELKS/RAB6-interacting/CAST family member 2): PMID 20878233, 21950698, 24891510, 24891510, 24200051
- F9 (coagulation factor IX): PMID 23573299, 23383331, 21330347, 23028052, 20961601, 20605193
- FASLG (Fas ligand): PMID 21483445, 23618909, 22163040, 20529085, 22330070, 23017670
- FOXP3 (forkhead box P3): PMID 22490438, 22252759, 23993223, 21215610, 25057496, 21855850
- IFNA1 (interferon alpha 1): PMID 22954802, 21956499, 21564534, 24076465, 24508175, 23028052
- IFNG (interferon gamma): PMID 24171849, 20414189, 23377197, 20045653, 20074601, 22669626
- IL10 (interleukin 10): PMID 20825427, 21242520, 23416458, 23769052, 22669326, 22669326
- IL13 (interleukin 13): PMID 24382311, 23021516, 20935191, 21371936, 20523061, 23949779
- IL15 (interleukin 15): PMID 21670315, 21304453, 23391461, 24197563, 21839858, 19826947
- IL2 (interleukin 2): PMID 20840771, 20188123, 22490438, 21242520, 20860439, 22008288
- IL25 (interleukin 25): PMID 21419052, 21304453, 21055341, 20139271, 20334681, 24489312
- IL27 (interleukin 27): PMID 21515464, 22321808, 22252759, 23416458, 23643258, 24419251
- IL2RA (interleukin 2 receptor subunit alpha): PMID 23769051, 21242520, 21789506, 21855850, 21994027, 24197563
- IL4 (interleukin 4): PMID 21664396, 21906465, 21956499, 23416458, 23643258, 22216357
- IL5 (interleukin 5): PMID 20825427, 20633030, 24212062, 24382311, 23711861, 22678428
- IL6 (interleukin 6): PMID 24419251, 21888268, 21639870, 22363712, 23245186, 23198878
- INS (insulin): PMID 22412973, 21789506, 24359833, 23282092, 22544756, 20601457
- IRF6 (interferon regulatory factor 6): PMID 24386309, 23993223, 23036528, 21888268, 22898392, 22212354
- KIT (KIT proto-oncogene, receptor tyrosine kinase): PMID 22394590, 24307603, 24307603, 24307603, 22740220
- KRIT1 (KRIT1 ankyrin repeat containing): PMID 20688918, 23838009, 21572018, 22422398, 24164679, 20717650
- KRT10 (keratin 10): PMID 22814238, 21288900, 21877215, 24332816, 24332816, 24662289
- LAMP1 (lysosome associated membrane protein 1): PMID 22310933, 23213422, 23213422, 23452562, 23555904
- MAPK3 (mitogen-activated protein kinase 3): PMID 22008288, 22008288, 19032432, 22230807, 24292536, 21471198
- MRPL23 (mitochondrial ribosomal protein L23): PMID 24246502, 21574973, 23017670, 24706270, 22570253, 20139271
- MTR (5-methyltetrahydrofolate-homocysteine methyltransferase): PMID 20045653, 20610493, 23464866, 21807047, 22039549, 20977917
- NDUFA2 (NADH:ubiquinone oxidoreductase subunit A2): PMID 23036528, 22898392, 22808111, 24499354, 21646795
- NELFCD (negative elongation factor complex member C/D): PMID 22252759, 23945300, 22355730, 22884358, 20233578, 20045653
- NFKB2 (nuclear factor kappa B subunit 2): PMID 20215408, 22569344, 22690041, 21890374, 23949779
- OPTN (optineurin): PMID 24117612, 20633030, 21362503, 21888268, 22678428, 23245186
- P2RY2 (purinergic receptor P2Y2): PMID 21292765, 20421376, 22982819, 24729618, 24729618, 24729618
- PGP (phosphoglycolate phosphatase): PMID 23437197, 24335488, 21781276, 24854840, 22200849
- POLD4 (DNA polymerase delta 4, accessory subunit): PMID 22569127, 24681727, 20215408, 21075198, 22200849, 21896865
- PRDX2 (peroxiredoxin 2): PMID 21044866, 22764229, 22566126, 22566126, 20138965, 20717650
- PRF1 (perforin 1): PMID 23377197, 23129404, 23573299, 24464647, 23017670, 24520422
- PRRT2 (proline rich transmembrane protein 2): PMID 23700395, 21949158, 23838009, 20432446, 24895284, 21471198
- PRSS2 (serine protease 2): PMID 22415432, 23377197, 23129404, 23573299, 23573299, 23017670
- RNASEH2A (ribonuclease H2 subunit A): PMID 21757709, 19920149, 20045933, 20045933, 22898392, 24088894
- SCN5A (sodium voltage-gated channel alpha subunit 5): PMID 21994359, 23858475, 19663811, 24305401, 21223418
- SGSM3 (small G protein signaling modulator 3): PMID 21994359, 22417827, 22008288, 19032432, 22200849
- SLC22A3 (solute carrier family 22 member 3): PMID 22475091, 19663811, 24305224, 23713434, 20570328, 24305215
- SLC25A20 (solute carrier family 25 member 20): PMID 24839965, 20495897, 19733403, 23389291, 20138965, 23462688
- SPARC (secreted protein acidic and cysteine rich): PMID 22531034, 23956003, 23089743, 23389291, 23389291, 21950698
- TBX21 (T-box transcription factor 21): PMID 21795061, 20074601, 22160839, 23949779, 22398747, 24520422
- TLR4 (toll like receptor 4): PMID 23036528, 20574434, 24499354, 23874444, 23874444, 24335833
- TNF (tumor necrosis factor): PMID 21223418, 21223418, 23726607, 20385167, 21888268, 22163040

Compound: ionomycin
